Organism: Homo sapiens
Source: Harmonizome dataset GeneRIF Biological Term Annotations
Set type: biological term
Association: gene-biological term associations from literature-supported statements describing functions of genes
Measurement: association by literature curation

Genes (277):
SMARCE1, KCNB1, AGER, BMP7, ABCC2, KDSR, GHSR, OLIG2, FXYD1, SERPINA6, GTF2H2, NRG1, NF1, NES, MIR219A1, GRIA1, GRIN3A, APC, NF2, CTSK, ABCB1, ROCK1, ADRB2, IFNG, POLG,
RHOA, HTRA1, CDK18, OPA1, MMP9, TTR, TGFBR2, VANGL1, AR, GRK2, FLVCR1, APEX1, CALCA, FASLG, CASP3, HSP90AA1, NEFL, CRCP, FNDC5, TLR4, TARDBP, HS3ST5, VHL, PDCD10, BCL2,
PTPRZ1, MAPT, SPG11, CNR1, TK2, SHH, GLI3, TRPV4, HDAC11, HGF, GFAP, GLRX5, SHBG, GRIN1, TRPM3, RET, ELAVL1, MTHFR, EGF, LMX1A, QRFP, SNCA, NAIP, TNFSF13, FOXO3,
ACP3, SLPI, GARS1, RASA1, GEMIN4, SMN1, VEGFA, TFEB, TLR2, COL6A1, FKBP1A, TREM2, NKX6-1, GSK3A, PDCD1, DNM1L, VDR, APP, FOXC2, PABPC1, FHL1, PAX3, TNFSF14, RYR1, ADCY10,
HRH4, SREBF1, TRPV1, EIF4EBP1, HMGB1, MSTN, GEMIN2, BAX, C4A, IGF1R, DCN, MET, CRP, HIP1R, MPZ, ADAM10, NRN1, MKI67, SERF1A, NR2C2, ANG, SETX, CYP19A1, ESR2, HNRNPM,
AIFM1, FGFR2, RUNX2, PTGIR, PTGS2, CDK1, DDX20, HLA-DRB1, AQP4, GRIA2, PLA2G2A, MIR17, HIP1, TRIM63, TGFB1, FGF2, NOS1, FIS1, MAP1B, ARHGEF28, CCN4, CCN2, LAMC1, PTGER3, UBA1,
GRIA4, BCL2L1, JARID2, PLS3, BMP2, DRD2, BRCA2, COPA, FUS, FGFR1, ZFYVE26, NTF3, IL6, BMP1, CCL2, SYNCRIP, PVALB, EXOSC3, TRA2B, PRL, S100B, EMP1, KLK3, TNFRSF11B, VGF,
OPRM1, PARP1, IGHMBP2, MATR3, P2RX7, IGF1, PROM1, BRAF, GDNF, VANGL2, PGR, TRPV3, NOLC1, MMP2, EIF2AK3, NR3C1, PFN1, MIR9-1, NEUROG2, BSCL2, POU5F1, CYP17A1, EPO, APOE, BDNF,
STAT3, PRNP, DPP6, P2RY1, ESR1, DARS1, LEP, PDGFB, SOD2, FKBP4, E2F1, VAPB, GLUD1, NAMPT, BMP4, CFTR, AIMP1, THBS4, SLC6A4, SOX2, ABCG2, FOXQ1, UTS2, ALK, DARS2,
GSK3B, IL17A, MST1R, DYNC1H1, HAPLN1, NTRK1, SOD1, TNFSF13B, KIT, MIR155, IL1RN, SOST, PTN, CST3, SCO2, GNAI1, GPHN, PMP22, RTN4R, ALS2, CAMK2A, KLF7, ASAH1, SH3PXD2A, CHRNA7,
HDAC2, VRK1, TNFRSF17, STAT5A, BICD2, NPPA, P2RX2, NTN1, CRYAB, GRIA3, GABRA2, THBS2, CSPG4, HSPG2, KCNK18, VCAN, LOC647859, PORCN, SMN2, GJA1, MFN1, GRN, KCNA4, INSR, OCLN,
KRIT1, GBE1

Set: spinal
